Organism: Gallus gallus
Source: Gene Ontology annotations
Aspect: biological process
Evidence codes: IEA electronic annotation

Genes annotated directly (2):
- ABCB1LA (ATP-binding cassette, sub-family B (MDR/TAP), member 1-like A): involved in, IEA
- ABCC1 (ATP binding cassette subfamily C member 1): involved in, IEA

GO term: xenobiotic transport across blood-brain barrier
The directed movement of a xenobiotic through the blood-brain barrier.
Identifier: GO:1990962
Parent terms: is a xenobiotic transport; is a transport across blood-brain barrier
